Organism: Homo sapiens
Source: GeneSigDB
Tissue: Breast
Study organism: Human
Platform: affy_U133A
Source paper: PMID 14737112, Table21

Genes (15):
- CAV1 (caveolin 1)
- CAV2 (caveolin 2)
- DHCR7 (7-dehydrocholesterol reductase)
- ELK1 (ETS transcription factor ELK1)
- ESR1 (estrogen receptor 1)
- HMGCR (3-hydroxy-3-methylglutaryl-CoA reductase)
- IDI1 (isopentenyl-diphosphate delta isomerase 1)
- INSIG1 (insulin induced gene 1)
- KIT (KIT proto-oncogene, receptor tyrosine kinase)
- KITLG (KIT ligand)
- MVD (mevalonate diphosphate decarboxylase)
- MVK (mevalonate kinase)
- PPARG (peroxisome proliferator activated receptor gamma)
- SHC1 (SHC adaptor protein 1)
- STAT3 (signal transducer and activator of transcription 3)

Signature: Breast_Treff04_15genes_HMGA1
Table 2. Pathway-associated genes regulated by HMGA1
